Set: PMC6606589-41467 2019 10756 MOESM5 ESM.xlsx-Glutamatergic Neuron Up-Index
Species: Homo sapiens
Database: Enrichr library Rummagene signatures
Study: PMC6606589
Set type: gene sets mined from supplementary tables of open-access papers
Resource: https://rummagene.com/

Labelled up (38):
- ABCC1 (ATP binding cassette subfamily C member 1 (ABCC1 blood group))
- ATP6AP2 (ATPase H+ transporting accessory protein 2)
- BAALC (BAALC binder of MAP3K1 and KLF4)
- BASP1 (brain abundant membrane attached signal protein 1)
- BMS1 (BMS1 ribosome biogenesis factor)
- BTK (Bruton tyrosine kinase)
- CCDC62 (coiled-coil domain containing 62)
- CDC25B (cell division cycle 25B)
- CELA2A (chymotrypsin like elastase 2A)
- CELA2B (chymotrypsin like elastase 2B)
- CEP20 (centrosomal protein 20)
- FGD3 (FYVE, RhoGEF and PH domain containing 3)
- FGF13 (fibroblast growth factor 13)
- GALM (galactose mutarotase)
- GCNT1 (glucosaminyl (N-acetyl) transferase 1)
- GTF3C2 (general transcription factor IIIC subunit 2)
- KRT17 (keratin 17)
- LAMA2 (laminin subunit alpha 2)
- LRP5 (LDL receptor related protein 5)
- MBTD1 (mbt domain containing 1)
- MRPL27 (mitochondrial ribosomal protein L27)
- MTFR1 (mitochondrial fission regulator 1)
- P3H2 (prolyl 3-hydroxylase 2)
- PDE5A (phosphodiesterase 5A)
- PIGL (phosphatidylinositol glycan anchor biosynthesis class L)
- PITPNC1 (phosphatidylinositol transfer protein cytoplasmic 1)
- POFUT3 (protein O-fucosyltransferase 3)
- PRDX4 (peroxiredoxin 4)
- RIPOR2 (RHO family interacting cell polarization regulator 2)
- RNF111 (ring finger protein 111)
- RPL3 (ribosomal protein L3)
- SAV1 (salvador family WW domain containing protein 1)
- SLC39A12 (solute carrier family 39 member 12)
- SNRPD1 (small nuclear ribonucleoprotein D1 polypeptide)
- SRSF12 (serine and arginine rich splicing factor 12)
- SVIL (supervillin)
- TSHR (thyroid stimulating hormone receptor)
- USP28 (ubiquitin specific peptidase 28)
